Gene group: Cytosolic alanine transfer rnas (TRNA-C-ALA)
Species: Drosophila melanogaster
Database: FlyBase gene groups
Identifier: FBgg0000393
Parent terms: subgroup of Cytosolic transfer rnas (TRNA-C)
Child terms with annotated genes: Cytosolic alanine-cgc transfer rnas (TRNA-C-ALA-CGC) (3); Cytosolic alanine-agc transfer rnas (TRNA-C-ALA-AGC) (12); Cytosolic alanine-tgc transfer rnas (TRNA-C-ALA-TGC) (2)

Cytosolic alanine-cgc transfer rnas (TRNA-C-ALA-CGC) (3):
tRNA:Ala-CGC-1-1, tRNA:Ala-CGC-1-3, tRNA:Ala-CGC-1-2

Cytosolic alanine-agc transfer rnas (TRNA-C-ALA-AGC) (12):
tRNA:Ala-AGC-1-1, tRNA:Ala-AGC-2-1, tRNA:Ala-AGC-2-10, tRNA:Ala-AGC-2-11, tRNA:Ala-AGC-2-2, tRNA:Ala-AGC-2-3, tRNA:Ala-AGC-2-4, tRNA:Ala-AGC-2-5, tRNA:Ala-AGC-2-6, tRNA:Ala-AGC-2-7, tRNA:Ala-AGC-2-8, tRNA:Ala-AGC-2-9

Cytosolic alanine-tgc transfer rnas (TRNA-C-ALA-TGC) (2):
tRNA:Ala-TGC-1-1, tRNA:Ala-TGC-2-1
